Organism: Mus musculus
Source: Gene Ontology annotations
Aspect: biological process
Evidence codes: IGI genetic interaction; IMP mutant phenotype

Genes annotated directly (4):
- Knl1 (kinetochore scaffold 1): acts upstream of or within, IMP PMID:31197172
- Rpl26 (ribosomal protein L26): involved in, IMP PMID:16213212
- Steap3 (STEAP family member 3): acts upstream of or within, IMP PMID:18617898
- Trp73 (transformation related protein 73): acts upstream of or within, IGI with Atad5 (positively regulates intrinsic apoptotic signaling pathway in response to DNA damage by p53 class mediator) PMID:15983387; IGI with Trp53 (positively regulates intrinsic apoptotic signaling pathway in response to DNA damage by p53 class mediator) PMID:15983387

GO term: positive regulation of intrinsic apoptotic signaling pathway in response to DNA damage by p53 class mediator
Any process that activates or increases the frequency, rate or extent of intrinsic apoptotic signaling pathway in response to DNA damage by p53 class mediator.
Identifier: GO:1902167
Synonyms: up regulation of intrinsic apoptotic signaling pathway in response to DNA damage by p53 class mediator; up-regulation of intrinsic apoptotic signaling pathway in response to DNA damage by p53 class mediator; upregulation of intrinsic apoptotic signaling pathway in response to DNA damage by p53 class mediator
Parent terms: is a regulation of intrinsic apoptotic signaling pathway in response to DNA damage by p53 class mediator; is a positive regulation of intrinsic apoptotic signaling pathway in response to DNA damage; is a positive regulation of intrinsic apoptotic signaling pathway by p53 class mediator
Regulates: positively regulates intrinsic apoptotic signaling pathway in response to DNA damage by p53 class mediator
